# alphav-beta3 integrin-PKCalpha complex

Organism: Mus musculus
Source: Gene Ontology annotations
Aspect: cellular component
Evidence codes: IDA direct assay; IEA electronic annotation; ISO sequence orthology

A protein complex that consists of an alphav-beta3 integrin complex bound to protein kinase C alpha.

Genes annotated directly (2):
- Itgb3 (integrin beta 3): part of, IDA (part of osteoclast) PMID:16014375; IEA; ISO
- Prkca (protein kinase C, alpha): part of, IDA (part of osteoclast) PMID:16014375

Identifier: GO:0035866
Synonyms: alphav-beta3 integrin-PKCa complex; alphav-beta3 integrin-protein kinase C alpha complex
Parent terms: is a plasma membrane protein complex
